TIPIN (Homo sapiens): relations recorded in MSigDB transcription factor motif sets

TIPIN has its expression controlled by E2F1; SP1; TFDP1.